# endopeptidase inhibitor activity

Organism: Aspergillus nidulans FGSC A4
Source: Gene Ontology annotations
Aspect: molecular function
Evidence codes: IBA biological aspect of ancestor; IEA electronic annotation

Binds to and stops, prevents or reduces the activity of an endopeptidase.

Genes annotated directly (2):
- ANIA_05125 (uncharacterized protein): enables, IBA; IEA
- ANIA_06337 (uncharacterized protein): enables, IBA; IEA

Identifier: GO:0004866
Parent terms: is a peptidase inhibitor activity; is a endopeptidase regulator activity
